Organism: Homo sapiens
Source: Enrichr library Enrichr Submissions TF-Gene Coocurrence
Set type: genes that most often occur with a transcription factor in gene lists submitted by users
Resource: http://amp.pharm.mssm.edu/Enrichr

Genes (299):
CITED2, TGFBI, SEMA5A, PKN1, SORL1, ANXA3, MELK, MTHFD2, LTBP1, MECOM, PXDN, PRNP, TIMP3, TFRC, IGFBP5, MAFB, ASPM, TCF4, IL13RA1, CDC6, KNL1, ARAP2, ENC1, GMPR, MARCKS,
NPR3, DPP4, RNF128, ADM, LMNB1, CELSR1, HOOK3, ECT2, THBS1, FN1, SEMA3C, NT5E, SGK1, EGR2, SULF2, PLAGL1, HEG1, AP1S2, TTK, HOOK1, CDKN3, PRG2, PLXNC1, BCL2, TSPAN5,
DTL, PEG10, FGFR1, DDIT4, ADGRG1, VIM, NFIA, NDRG1, MYB, NR4A2, DDR2, CADPS2, MAD2L1, FHL1, ANK1, FANCA, SMIM29, SYNE1, GASK1B, AURKB, MET, MGLL, TAGLN, PTP4A3, BHLHE40,
PHLDA1, EMB, IGFBP3, CCNA2, CENPE, EMP1, SOAT2, INSIG1, NCAPG, VSIG2, ARHGAP42, TPX2, BIRC5, DHRS3, NFIB, SERPINE1, ARID5B, HMOX1, SERPINE2, TXNIP, ATAD2, PBK, PTGS2, RIPOR2, HDAC9,
NCOA3, LGALS1, MXI1, SELENOP, PMAIP1, E2F2, MCM3, CCN2, HELLS, TNC, TINAGL1, ARHGAP11A, BUB1, CADM1, BTG2, ZFP36L1, ELOVL6, MT2A, MYC, E2F7, DEPDC1, CXCR4, CCND1, DOCK11, SEMA3A,
MICAL2, FST, CAV1, TFPI, XK, MEST, LCP1, RRM2, PSAT1, KIF11, TNFAIP3, CCN1, EFNA2, E2F8, MYLK, CDK6, CTSC, SPP1, LIFR, GPC4, CCNE2, SMC2, PBX1, HOOK2, MBNL1,
BCL11A, HMMR, SLC40A1, PIGU, ATF3, CLSPN, TES, PGF, RPS6KA3, ARL4C, ID2, LGALS3, COBLL1, CD9, POLR1G, CA2, TNS1, SESN3, CDC42EP3, NRP1, LRIG1, PLPP3, DAB2, VAV3, DLC1,
SGK3, NPNT, NUSAP1, CCNB1, PCDHB16, ANXA2, CPA4, MSN, LPAR1, SOX6, NAV2, MLF2, ABCA1, HECA, FKBP5, MCM5, RORA, CENPF, SHCBP1, TOP2A, TK1, CDCA7, GDF15, DUSP6, MKI67,
STOM, CTDSP2, SNCA, CYP1B1, DLGAP5, BCAT1, AMMECR1, FOS, TSC22D3, ARHGDIB, PRKAR2B, ETS1, MEF2C, KLF6, MME, TGFBR2, RGS2, GPC3, TSPAN7, LOXL2, DUSP5, SATB1, S100A4, CTSS, ITGA6,
PDPK1, POLR1B, PLA2G4A, CDKN1A, PLXDC2, F2R, PHGDH, ADAMTS1, CCNB2, HHAT, HMGB2, RACGAP1, PIM1, EGR1, GLUL, ABLIM1, ARRDC3, CXCL10, SLC7A5, PIK3R1, UHRF1, LEF1, SERPINB8, SLC38A1, NIBAN1,
ADGRG6, NREP, VCAN, IQGAP2, CDC20, LPP, ANLN, EPAS1, MCM6, CEP55, GEM, ALCAM, KIF23, DUSP4, DMD, SLC2A3, AKAP12, HMGB3, LCOR, TPM1, KCTD12, DUSP1, MRTFA, CDK1, CCND2,
MCM2, TGFBR3, SAT1, PRC1, PLAC8, NUF2, CELF2, SLC7A11, ANXA1, SH3KBP1, GSN, KIF4A, NFATC2, PRKCSH, TENT5C, AHNAK, CD36, NEDD9, TGM2, CD44, SYNE2, KLF4, DPYSL2, CHEK2

Gene list: MBNL3
